Organism: Rattus norvegicus
Source: Gene Ontology annotations
Aspect: biological process
Evidence codes: IMP mutant phenotype

Genes annotated directly (1):
- Lox (lysyl oxidase): acts upstream of or within, IMP PMID:18586678

Further genes annotated to more specific terms (1):
Loxl2

GO term: protein oxidation
The modification of a protein amino acid by oxidation.
Identifier: GO:0018158
Synonyms: protein amino acid oxidation
Parent terms: is a protein modification process
Child terms with annotated genes: peptidyl-lysine oxidation (2)
